Transcription factor: Dnmt1 (DNA methyltransferase 1)
Species: Mus musculus
Database: DoRothEA, low-confidence levels D and E
Confidence scale: A (highest, curated) to E (lowest, predicted from motifs or co-expression)

Confidence D, negative mode of regulation (11):
Birc5, Bmp2, Casp8, Cdh1, Cxcr4, Gad1, Il3, Mbd2, Rb1, Reln, Timp3

Confidence D, positive mode of regulation (32):
- Myl6b (myosin, light polypeptide 6B)
- Mgmt (O-6-methylguanine-DNA methyltransferase)
- Plekha6 (pleckstrin homology domain containing A6)
- Prom1 (prominin 1)
- Esr1 (estrogen receptor 1 (alpha))
- Gata5 (GATA binding protein 5)
- Myc (Myc proto-oncogene, bHLH transcription factor)
- Slc7a11 (solute carrier family 7 (cationic amino acid transporter, y+ system), member 11)
- Vegfa (vascular endothelial growth factor A)
- Sfrp1 (secreted frizzled-related protein 1)
- Cdkn2b (cyclin dependent kinase inhibitor 2B)
- Trp53 (transformation related protein 53)
- Sfrp4 (secreted frizzled-related protein 4)
- Mlh1 (mutL homolog 1)
- Hdac1 (histone deacetylase 1)
- Sfrp5 (secreted frizzled-related sequence protein 5)
- Runx3 (runt related transcription factor 3)
- Myl6 (myosin, light polypeptide 6, alkali, smooth muscle and non-muscle)
- Rgs10 (regulator of G-protein signalling 10)
- Epdr1 (ependymin related 1)
- Actb (actin, beta)
- Msh2 (mutS homolog 2)
- Rpl13 (ribosomal protein L13)
- Gata4 (GATA binding protein 4)
- Bag1 (BCL2-associated athanogene 1)
- Rassf1 (Ras association (RalGDS/AF-6) domain family member 1)
- Bmpr1b (bone morphogenetic protein receptor, type 1B)
- Ptn (pleiotrophin)
- Epcam (epithelial cell adhesion molecule)
- Sfrp2 (secreted frizzled-related protein 2)
- Tert (telomerase reverse transcriptase)
- Epm2aip1 (EPM2A interacting protein 1)
